Disease: hereditary spastic paraplegia 46
Species: Homo sapiens
Database: Rat Genome Database disease ontology annotations
Description: A hereditary spastic paraplegia that has material basis in mutation in the GBA2 gene on chromosome 9p.
Identifier: DOID:0110798
Synonyms: autosomal recessive spastic paraplegia 46; autosomal recessive spastic paraplegia type 46; GBA2-RELATED CONDITION; SPG46
Parent terms: is a autosomal recessive disease; is a hereditary spastic paraplegia
Evidence codes: IAGP association of genotype and phenotype

Genes annotated directly (1):
- GBA2 (glucosylceramidase beta 2): IAGP from ClinVar; IAGP from OMIM; IAGP from ClinVar PMID:16199547; 6 more
